abhd5
Homo sapiens, Harmonizome dataset GeneRIF Biological Term Annotations

abhydrolase domain containing 5. The protein encoded by this gene belongs to a large family of proteins defined by an alpha/beta hydrolase fold, and contains three sequence motifs that correspond to a catalytic triad found in the esterase/lipase/thioesterase subfamily. It differs from other members of this subfamily in that its putative catalytic triad contains an asparagine instead of the serine residue. Mutations in this gene have been associated with Chanarin-Dorfman syndrome, a triglyceride storage disease with impaired long-chain fatty acid oxidation. [provided by RefSeq, Jul 2008] (NCBI Entrez Gene Database, 51099)

Set type: biological term
Association: gene-biological term associations from literature-supported statements describing functions of genes
Measurement: association by literature curation

Genes (5):
- ABHD5 (abhydrolase domain containing 5, lysophosphatidic acid acyltransferase)
- FDFT1 (farnesyl-diphosphate farnesyltransferase 1)
- PGRMC1 (progesterone receptor membrane component 1)
- PLIN1 (perilipin 1)
- PNPLA2 (patatin like domain 2, triacylglycerol lipase)
